# PMC3563076 F2

Organism: Homo sapiens
Source: Enrichr library PFOCR Pathways 2023
Set type: genes read from a pathway figure of a published paper
Resource: https://pfocr.wikipathways.org/

Genes (11):
- FGF2 (fibroblast growth factor 2)
- FOXA2 (forkhead box A2)
- PDX1 (pancreatic and duodenal homeobox 1)
- POU3F4 (POU class 3 homeobox 4)
- NKX6-1 (NK6 homeobox 1)
- PAX4 (paired box 4)
- FOXA1 (forkhead box A1)
- NEUROG3 (neurogenin 3)
- SOX9 (SRY-box transcription factor 9)
- PTF1A (pancreas associated transcription factor 1a)
- MAFA (MAF bZIP transcription factor A)

Study: PMC3563076
